# ZNF175 (zinc finger protein 175) (part 3 of 3)

Organism: Homo sapiens
Source: TFLink, small- and large-scale evidence

Targets, continued:
RCOR2, RCOR3, RCSD1, RD3L, RDH10, RDH11, RDH14, RDH5, RDX, RECQL, RECQL4, RECQL5, REEP3, REEP6, REL, RELA, RELB, RELCH, RELL1, RELL2, RELN, RELT, REN, REP15, REPIN1,
REPS1, RER1, RERE, RERGL, RESF1, REST, RETSAT, REV1, REV3L, REX1BD, REXO1, REXO2, REXO4, REXO5, RFC1, RFC2, RFC3, RFESD, RFFL, RFK, RFLNA, RFNG, RFPL2, RFT1, RFWD3,
RFX1, RFX2, RFX3, RFX7, RFXANK, RFXAP, RGCC, RGL1, RGL2, RGMB, RGN, RGP1, RGS10, RGS11, RGS12, RGS19, RGS2, RGS5, RGS9, RGS9BP, RHBDD3, RHBDF1, RHBG, RHCE, RHEB,
RHEBL1, RHOB, RHOBTB2, RHOBTB3, RHOC, RHOD, RHOF, RHOG, RHOJ, RHOQ, RHOT1, RHOT2, RHOU, RHPN1, RIBC1, RIC1, RIC8A, RIC8B, RICTOR, RIDA, RIF1, RIGI, RILP, RILPL1, RILPL2,
RIMOC1, RIMS3, RIN1, RIN2, RIN3, RING1, RINL, RINT1, RIOK1, RIOK2, RIOK3, RIOX1, RIOX2, RIPK1, RIPK2, RIPK4, RIPOR3, RIT1, RITA1, RLF, RLIM, RMC1, RMDN1, RMI1, RMND1,
RMND5B, RMP64, RNASE11, RNASE4, RNASE7, RNASE8, RNASEH1, RNASEH2A, RNASEH2B, RNASEK-C17orf49, RNASET2, RND1, RND2, RNF103, RNF11, RNF111, RNF113A, RNF114, RNF115, RNF121, RNF122, RNF126, RNF128, RNF13, RNF130,
RNF138, RNF139, RNF141, RNF144A, RNF144B, RNF145, RNF146, RNF149, RNF151, RNF157, RNF166, RNF167, RNF168, RNF170, RNF181, RNF185, RNF186, RNF187, RNF19B, RNF2, RNF20, RNF207, RNF208, RNF213, RNF214,
RNF215, RNF216, RNF217, RNF220, RNF24, RNF26, RNF31, RNF34, RNF38, RNF39, RNF41, RNF43, RNF44, RNF5, RNF6, RNF7, RNF8, RNFT1, RNFT2, RNGTT, RNMT, RNPEPL1, RNPS1, RO60, ROBO4,
ROCK2, ROMO1, RORC, RP2, RP9, RPA2, RPA3, RPAIN, RPAP1, RPAP2, RPAP3, RPE, RPF1, RPF2, RPGR, RPGRIP1L, RPH3AL, RPIA, RPL10A, RPL11, RPL12, RPL13, RPL13A, RPL14, RPL17,
RPL17-C18orf32, RPL18, RPL18A, RPL19, RPL21, RPL22L1, RPL23, RPL24, RPL26, RPL27, RPL29, RPL30, RPL32, RPL34, RPL35, RPL35A, RPL36A, RPL36A-HNRNPH2, RPL36AL, RPL37, RPL38, RPL39, RPL3L, RPL41, RPL5,
RPL6, RPL7, RPL7A, RPL7L1, RPL8, RPL9, RPLP0, RPLP1, RPLP2, RPN1, RPN2, RPP14, RPP21, RPP25L, RPP38, RPP40, RPRD1A, RPRD1B, RPRM, RPS10, RPS10-NUDT3, RPS11, RPS12, RPS13, RPS14,
RPS15, RPS15A, RPS16, RPS17, RPS18, RPS19, RPS19BP1, RPS2, RPS20, RPS21, RPS24, RPS25, RPS27, RPS27L, RPS28, RPS3, RPS3A, RPS4X, RPS6, RPS6KA4, RPS6KA5, RPS6KB1, RPS6KB2, RPS6KC1, RPS7,
RPS9, RPSA, RPTOR, RPUSD2, RPUSD4, RRAGA, RRAGB, RRAGC, RRAS, RRBP1, RREB1, RRM1, RRM2, RRM2B, RRP1, RRP12, RRP15, RRP1B, RRP36, RRP7A, RRP8, RRP9, RRS1, RSAD1, RSBN1,
RSBN1L, RSF1, RSL1D1, RSL24D1, RSPH3, RSPH4A, RSPH6A, RSPRY1, RSRC2, RSRP1, RSU1, RTBDN, RTCA, RTCB, RTEL1-TNFRSF6B, RTF2, RTKN, RTKN2, RTL10, RTN3, RTN4, RTN4IP1, RTN4RL2, RTP3, RTRAF,
RTTN, RUBCN, RUFY1, RUFY2, RUNDC1, RUNX1T1, RUNX3, RUSC2, RUVBL2, RWDD1, RWDD2A, RWDD2B, RWDD3, RWDD4, RXFP3, RXFP4, RXRB, RYBP, RYK, S100A1, S100A11, S100A2, S100P, S100Z, S1PR2,
S1PR4, SAA4, SAAL1, SAC3D1, SACK1A, SACK1D, SACK1G, SACK1H, SACM1L, SAE1, SAFB, SALL1, SAMD10, SAMD3, SAMD4A, SAMD4B, SAMD9L, SAMHD1, SAMM50, SAMSN1, SANBR, SAP130, SAP18, SAP30, SAP30BP,
SAP30L, SAPCD2, SAR1A, SARAF, SARDH, SARNP, SARS1, SARS2, SART1, SART3, SASS6, SAT1, SAT2, SAV1, SAXO1, SAYSD1, SBF1, SBF2, SBK1, SBK3, SBNO1, SBNO2, SCAF1, SCAF11, SCAF4,
SCAF8, SCAI, SCAMP1, SCAMP2, SCAMP3, SCAMP4, SCAMP5, SCAND3, SCAPER, SCARA3, SCCPDH, SCD, SCFD1, SCFD2, SCG3, SCLT1, SCLY, SCMH1, SCML1, SCML2, SCN5A, SCN9A, SCNM1, SCNN1G, SCO2,
SCOC, SCP2, SCRIB, SCRN2, SCRN3, SCRT1, SCYL1, SCYL2, SCYL3, SDAD1, SDC1, SDC4, SDCCAG8, SDE2, SDF2, SDF2L1, SDF4, SDHA, SDHAF1, SDHAF2, SDHAF4, SDHB, SDHC, SDHD, SDK1,
SDR39U1, SDSL, SEC13, SEC14L1, SEC14L5, SEC22A, SEC22B, SEC23B, SEC23IP, SEC24A, SEC24B, SEC24C, SEC31A, SEC61A2, SEC61B, SEC62, SEC63, SECISBP2, SECISBP2L, SECTM1, SEH1L, SEL1L, SELE, SELENBP1, SELENOF,
SELENOH, SELENOK, SELENON, SELENOO, SELENOS, SELENOW, SELL, SELPLG, SEM1, SEMA3D, SEMA3F, SEMA3G, SEMA4A, SEMA4B, SEMA4F, SEMA4G, SEMA6A, SEMA6C, SEMA7A, SENP1, SENP3, SENP3-EIF4A1, SENP5, SENP7, SEPHS1,
SEPHS2, SEPSECS, SEPTIN10, SEPTIN11, SEPTIN12, SEPTIN2, SEPTIN4, SEPTIN7, SEPTIN8, SEPTIN9, SERAC1, SERBP1, SERF2, SERGEF, SERHL2, SERINC1, SERINC3, SERINC5, SERP1, SERPINA1, SERPINA10, SERPINA11, SERPINA12, SERPINA3, SERPINA6,
SERPINA7, SERPINA9, SERPINB1, SERPINB9, SERPIND1, SERPINE1, SERPINE2, SERPINF1, SERPINF2, SERPINH1, SERPINI1, SERTAD1, SERTAD2, SERTAD3, SESN1, SESN2, SESTD1, SETBP1, SETD1A, SETD1B, SETD2, SETD3, SETD4, SETD5, SETD6,
SETD9, SETDB1, SETDB2, SETX, SEZ6, SEZ6L2, SF1, SF3A1, SF3A2, SF3A3, SF3B1, SF3B3, SF3B5, SF3B6, SFN, SFPQ, SFR1, SFSWAP, SFT2D1, SFT2D2, SFT2D3, SFXN1, SFXN2, SFXN4, SGF29,
SGK2, SGK3, SGMS1, SGMS2, SGO1, SGO2, SGPL1, SGPP1, SGSM2, SGSM3, SGTA, SH2B1, SH2B3, SH2D4A, SH2D5, SH2D6, SH3BGR, SH3BGRL2, SH3BP1, SH3BP2, SH3BP5L, SH3D19, SH3GL1, SH3GLB1, SH3GLB2,
SH3KBP1, SH3PXD2A, SH3PXD2B, SH3RF1, SH3RF2, SH3RF3, SH3TC1, SHANK2, SHB, SHC1, SHC2, SHC3, SHF, SHH, SHKBP1, SHLD1, SHLD2, SHLD3, SHOC2, SHPK, SHPRH, SHROOM1, SIAH1, SIAH2, SIDT2,
SIGMAR1, SIK2, SIK3, SIKE1, SIL1, SIN3A, SIPA1, SIPA1L1, SIPA1L3, SIRPD, SIRT1, SIRT2, SIRT3, SIRT5, SIRT6, SIVA1, SIX4, SIX5, SKA1, SKA2, SKA3, SKI, SKIC2, SKIC3, SKIC8,
SKIDA1, SKIL, SKP1, SKP2, SLAIN2, SLBP, SLC10A3, SLC10A7, SLC12A2, SLC12A4, SLC12A5, SLC12A6, SLC12A7, SLC13A5, SLC14A1, SLC15A4, SLC16A1, SLC16A10, SLC16A11, SLC16A13, SLC16A3, SLC16A5, SLC16A6, SLC17A1, SLC17A2,
SLC17A5, SLC17A6, SLC17A7, SLC17A9, SLC18B1, SLC19A2, SLC1A4, SLC1A5, SLC20A1, SLC20A2, SLC22A15, SLC22A23, SLC22A25, SLC22A3, SLC22A31, SLC22A4, SLC22A5, SLC22A9, SLC23A1, SLC24A1, SLC25A1, SLC25A10, SLC25A11, SLC25A12, SLC25A13,
SLC25A15, SLC25A16, SLC25A17, SLC25A18, SLC25A19, SLC25A20, SLC25A22, SLC25A25, SLC25A27, SLC25A28, SLC25A29, SLC25A3, SLC25A30, SLC25A32, SLC25A33, SLC25A35, SLC25A36, SLC25A37, SLC25A38, SLC25A39, SLC25A4, SLC25A40, SLC25A42, SLC25A44, SLC25A45,
SLC25A5, SLC25A51, SLC25A53, SLC25A6, SLC26A1, SLC26A11, SLC26A2, SLC26A4, SLC26A6, SLC26A7, SLC26A9, SLC27A2, SLC27A4, SLC27A5, SLC28A1, SLC29A1, SLC29A2, SLC29A3, SLC2A10, SLC2A13, SLC2A14, SLC2A2, SLC2A4, SLC2A4RG, SLC2A6,
SLC2A8, SLC30A1, SLC30A6, SLC30A7, SLC30A9, SLC31A1, SLC31A2, SLC33A1, SLC33A2, SLC34A1, SLC34A3, SLC35A2, SLC35A5, SLC35B3, SLC35B4, SLC35D1, SLC35D2, SLC35E1, SLC35E3, SLC35F5, SLC35F6, SLC35G2, SLC35G6, SLC35H1, SLC36A4,
SLC38A10, SLC38A12, SLC38A2, SLC38A3, SLC38A5, SLC38A6, SLC38A7, SLC38A8, SLC38A9, SLC39A11, SLC39A13, SLC39A14, SLC39A3, SLC39A4, SLC39A6, SLC39A7, SLC39A9, SLC3A2, SLC41A2, SLC43A1, SLC43A2, SLC44A1, SLC44A3, SLC47A2, SLC48A1,
SLC49A4, SLC4A11, SLC4A1AP, SLC4A2, SLC4A7, SLC50A1, SLC51B, SLC5A11, SLC5A3, SLC5A6, SLC5A9, SLC60A2, SLC66A1, SLC66A2, SLC66A3, SLC67A1, SLC67A2, SLC68A1, SLC6A11, SLC6A13, SLC6A14, SLC6A19, SLC6A6, SLC6A9, SLC71A1,
SLC75A1, SLC7A11, SLC7A2, SLC7A5, SLC7A6, SLC7A6OS, SLC7A7, SLC8A2, SLC8B1, SLC9A1, SLC9A6, SLC9A7, SLC9A8, SLC9B1, SLC9D1, SLCO1B3, SLCO4A1, SLCO4C1, SLCO5A1, SLF2, SLFN12, SLFN5, SLIRP, SLK, SLMAP,
SLTM, SLU7, SLX4, SLX4IP, SLX9, SMAD2, SMAD3, SMAD5, SMAD6, SMAD7, SMAP1, SMAP2, SMARCA1, SMARCA4, SMARCA5, SMARCAD1, SMARCAL1, SMARCC1, SMARCC2, SMARCD1, SMARCD2, SMARCD3, SMARCE1, SMC1A, SMC2,
SMC3, SMC4, SMC5, SMC6, SMCHD1, SMCO4, SMCR8, SMDT1, SMG1, SMG5, SMG6, SMG7, SMIM1, SMIM10, SMIM10L1, SMIM12, SMIM13, SMIM14, SMIM15, SMIM19, SMIM24, SMIM26, SMIM29, SMIM30, SMIM5,
SMIM7, SMIM8, SMLR1, SMNDC1, SMO, SMOX, SMPD1, SMPD2, SMPD3, SMPDL3A, SMS, SMU1, SMURF1, SMURF2, SMYD2, SMYD3, SMYD5, SNAI1, SNAI3, SNAP23, SNAP29, SNAP47, SNAPC1, SNAPC2, SNAPC3,
SNAPC4, SNAPC5, SNAPIN, SND1, SNED1, SNF8, SNIP1, SNN, SNORC, SNRK, SNRNP200, SNRNP25, SNRNP40, SNRNP48, SNRNP70, SNRPA, SNRPA1, SNRPB, SNRPB2, SNRPC, SNRPD1, SNRPD2, SNRPD3, SNRPE, SNRPF,
SNRPG, SNTB1, SNTB2, SNTG1, SNURF, SNW1, SNX1, SNX10, SNX11, SNX12, SNX13, SNX14, SNX15, SNX17, SNX18, SNX19, SNX2, SNX21, SNX22, SNX25, SNX27, SNX29, SNX3, SNX30, SNX31,
SNX33, SNX4, SNX5, SNX6, SNX7, SNX8, SOAT1, SOAT2, SOBP, SOCS1, SOCS2, SOCS3, SOCS4, SOCS5, SOCS7, SOD1, SOHLH2, SON, SORBS1, SORD, SORL1, SORT1, SOS1, SOS2, SOST,
SOSTDC1, SOWAHB, SOWAHC, SOWAHD, SOX12, SOX13, SOX18, SOX7, SOX8, SOX9, SP140L, SP2, SP3, SP4, SP5, SP9, SPA17, SPAAR, SPACA5, SPACA6, SPACDR, SPAG16, SPAG4, SPAG5, SPAG7,
SPAG8, SPAG9, SPAST, SPATA1, SPATA12, SPATA17, SPATA18, SPATA2, SPATA20, SPATA24, SPATA2L, SPATA33, SPATS2, SPC24, SPCS1, SPCS2, SPCS3, SPDL1, SPECC1, SPECC1L, SPEF1, SPEF2, SPEN, SPESP1, SPG11,
SPG7, SPHK1, SPHK2, SPI1, SPIN2B, SPIN4, SPINDOC, SPINK4, SPIRE1, SPIRE2, SPMIP3, SPMIP4, SPOCD1, SPOP, SPOPL, SPOUT1, SPP1, SPPL2A, SPPL2B, SPPL3, SPR, SPRED1, SPRED2, SPRING, SPRR2A,
SPRR2D, SPRY1, SPRY2, SPRY4, SPRYD3, SPRYD4, SPRYD7, SPSB1, SPSB2, SPSB3, SPTAN1, SPTBN1, SPTBN4, SPTBN5, SPTLC1, SPTLC2, SPTSSA, SPTY2D1, SQLE, SQSTM1, SRARP, SRC, SRCAP, SRCIN1, SRD5A1,
SRD5A3, SREBF1, SREBF2, SREK1IP1, SRF, SRFBP1, SRGAP1, SRGAP3, SRGN, SRI, SRM, SRP14, SRP19, SRP54, SRP68, SRP9, SRPK1, SRPRA, SRR, SRRD, SRRM2, SRRM3, SRRM5, SRRT, SRSF1,
SRSF11, SRSF2, SRSF3, SRSF4, SRSF6, SRSF7, SRSF8, SRSF9, SRXN1, SS18, SS18L1, SS18L2, SSB, SSBP1, SSBP4, SSC4D, SSH2, SSH3, SSMEM1, SSNA1, SSR3, SSRP1, SSTR3, SSTR5, SSU72,
SSX2IP, ST13, ST20, ST3GAL1, ST3GAL2, ST3GAL4, ST3GAL6, ST6GAL1, ST6GALNAC4, ST7, STAG1, STAG2, STAM, STAM2, STAMBP, STAP2, STAR, STARD10, STARD3, STARD3NL, STARD4, STARD5, STARD6, STARD7, STARD9,
STAT1, STAT2, STAT3, STAT5B, STAU1, STAU2, STC2, STEAP3, STEEP1, STIL, STIM1, STIM2, STIMATE, STIMATE-MUSTN1, STIP1, STK10, STK11IP, STK16, STK26, STK3, STK32C, STK36, STK38, STK38L, STK4,
STK40, STKLD1, STMN1, STMN3, STMP1, STN1, STOM, STOML1, STOML2, STON2, STOX1, STPG2, STRADA, STRAP, STRBP, STRIP1, STRIP2, STRN, STRN3, STT3B, STUB1, STUM, STX10, STX12, STX16,
STX16-NPEPL1, STX2, STX3, STX4, STX5, STX6, STX7, STXBP1, STXBP3, STXBP4, STXBP5, STXBP6, STYX, STYXL1, SUB1, SUCLA2, SUCLG2, SUDS3, SUFU, SUGCT, SUGP1, SUGP2, SUGT1, SULF2, SULT1A2,
SULT1C2, SULT2A1, SULT2B1, SULT6B1, SUMF1, SUMO1, SUMO2, SUMO3, SUN1, SUN5, SUOX, SUPT16H, SUPT20H, SUPT3H, SUPT5H, SUPT6H, SUPT7L, SUPV3L1, SURF2, SURF4, SURF6, SUSD1, SUSD2, SUSD3, SUSD6,
SUV39H2, SUZ12, SV2A, SVBP, SWAP70, SWI5, SWSAP1, SWT1, SYAP1, SYCE2, SYCE3, SYCN, SYDE2, SYF2, SYMPK, SYN1, SYN3, SYNCRIP, SYNDIG1L, SYNE2, SYNE4, SYNGAP1, SYNGR1, SYNGR2, SYNGR4,
SYNJ1, SYNJ2, SYNJ2BP, SYNJ2BP-COX16, SYNPO, SYNRG, SYP, SYPL1, SYS1, SYS1-DBNDD2, SYSRN, SYT11, SYT14, SYT7, SYT8, SYTL1, SYVN1, SZRD1, SZT2, TAB1, TACC3, TACO1, TACR1, TACR2, TADA1,
TADA3, TAF1, TAF11, TAF12, TAF13, TAF15, TAF1A, TAF1B, TAF1C, TAF2, TAF3, TAF4, TAF5, TAF5L, TAF7, TAF8, TAF9B, TAL1, TALDO1, TAMM41, TANC1, TANGO2, TANGO6, TANK, TAOK1,
TAOK2, TAOK3, TAP1, TAP2, TAPBPL, TARBP1, TARBP2, TARDBP, TARS1, TARS2, TAS1R1, TAS2R14, TASOR, TASOR2, TASP1, TATDN3, TAX1BP3, TBC1D10B, TBC1D12, TBC1D13, TBC1D14, TBC1D15, TBC1D16, TBC1D17, TBC1D2,
TBC1D20, TBC1D22A, TBC1D22B, TBC1D23, TBC1D24, TBC1D25, TBC1D2B, TBC1D32, TBC1D4, TBC1D7, TBC1D8, TBC1D8B, TBC1D9, TBC1D9B, TBCC, TBCCD1, TBCD, TBCE, TBCEL, TBK1, TBKBP1, TBL1X, TBL1XR1, TBL1Y, TBL3,
TBP, TBPL1, TBR1, TBX10, TBX2, TBX21, TBX3, TBX6, TBXA2R, TBXAS1, TCAF1, TCAIM, TCEA1, TCEA2, TCEA3, TCEANC, TCEANC2, TCERG1, TCF12, TCF19, TCF25, TCF3, TCF7, TCF7L2, TCFL5,
TCHP, TCIM, TCIRG1, TCOF1, TCP1, TCP11L1, TCP11L2, TCTA, TCTN1, TCTN2, TCTN3, TDG, TDP1, TDP2, TDRD15, TDRD3, TDRD7, TDRKH, TEAD1, TEAD2, TEAD3, TEAD4, TEC, TECPR1, TECPR2,
TEDC1, TEF, TELO2, TEN1, TENT4A, TENT4B, TENT5A, TENT5B, TENT5C, TEP1, TERF2, TERF2IP, TESC, TESK1, TESK2, TESMIN, TET1, TET3, TEX10, TEX14, TEX19, TEX2, TEX22, TEX261, TEX30,
TEX38, TEX9, TF, TFAM, TFAP4, TFB1M, TFB2M, TFCP2, TFDP1, TFDP2, TFE3, TFEB, TFF1, TFG, TFIP11, TFPT, TFR2, TFRC, TGDS, TGFA, TGFB1, TGFB3, TGFBI, TGFBR2, TGFBRAP1,
TGIF2, TGIF2-RAB5IF, TGM2, TGOLN2, TGS1, THADA, THAP1, THAP11, THAP12, THAP4, THAP5, THAP7, THAP8, THAP9, THBD, THBS1, THBS3, THBS4, THEM4, THEM6, THNSL1, THOC1, THOC2, THOC6, THOC7,
THOP1, THRAP3, THRB, THRSP, THSD8, THTPA, THUMPD2, THUMPD3, THYN1, TIA1, TIAL1, TICAM1, TICAM2, TICRR, TIFA, TIGD1, TIGD2, TIGD3, TIGD4, TIGD5, TIMCC, TIMELESS, TIMM10, TIMM10B, TIMM13,
TIMM17A, TIMM17B, TIMM21, TIMM22, TIMM29, TIMM44, TIMM8B, TIMM9, TIMMDC1, TIMP1, TIMP2, TIMP3, TINAGL1, TINCR, TINF2, TIPE1, TIPIN, TIPRL, TIRAP, TJAP1, TJP2, TJP3, TK1, TK2, TKFC,
TKT, TLCD1, TLCD2, TLCD3A, TLCD3B, TLCD4, TLCD4-RWDD3, TLDC2, TLE1, TLE3, TLE6, TLL2, TLN1, TLN2, TLNRD1, TLR1, TLR3, TLR6, TLR9, TLX2, TM2D1, TM2D2, TM2D3, TM4SF1, TM4SF19,
TM4SF5, TM6SF2, TM7SF2, TM7SF3, TM9SF1, TM9SF3, TM9SF4, TMA16, TMA7, TMBIM1, TMBIM4, TMBIM6, TMC6, TMC7, TMC8, TMCC1, TMCC2, TMCO1, TMCO6, TMED1, TMED10, TMED2, TMED4, TMED5, TMED6,
TMED7, TMED8, TMED9, TMEM102, TMEM106A, TMEM106B, TMEM106C, TMEM107, TMEM11, TMEM115, TMEM116, TMEM117, TMEM120A, TMEM120B, TMEM126A, TMEM126B, TMEM127, TMEM128, TMEM129, TMEM131, TMEM131L, TMEM132A, TMEM134, TMEM135, TMEM138,
TMEM140, TMEM143, TMEM147, TMEM14A, TMEM14B, TMEM14C, TMEM150A, TMEM150B, TMEM150C, TMEM158, TMEM161A, TMEM161B, TMEM164, TMEM165, TMEM167B, TMEM169, TMEM170B, TMEM175, TMEM177, TMEM179B, TMEM18, TMEM181, TMEM182, TMEM183A, TMEM184A,
TMEM184C, TMEM185B, TMEM186, TMEM187, TMEM198, TMEM200A, TMEM200B, TMEM201, TMEM203, TMEM205, TMEM208, TMEM209, TMEM212, TMEM214, TMEM218, TMEM221, TMEM222, TMEM223, TMEM230, TMEM231, TMEM232, TMEM234, TMEM238, TMEM242, TMEM243,
TMEM245, TMEM248, TMEM25, TMEM250, TMEM254, TMEM256, TMEM256-PLSCR3, TMEM258, TMEM259, TMEM263, TMEM267, TMEM268, TMEM272, TMEM273, TMEM278, TMEM33, TMEM35B, TMEM37, TMEM38A, TMEM39A, TMEM41A, TMEM41B, TMEM42, TMEM43, TMEM44,
TMEM45A, TMEM50B, TMEM51, TMEM52, TMEM59, TMEM59L, TMEM60, TMEM63A, TMEM63B, TMEM65, TMEM68, TMEM69, TMEM70, TMEM72, TMEM74B, TMEM79, TMEM80, TMEM82, TMEM86A, TMEM87A, TMEM87B, TMEM8B, TMEM9, TMEM97, TMEM98,
TMF1, TMIGD3, TMPO, TMPPE, TMPRSS6, TMSB10, TMSB4X, TMT1B, TMTC2, TMTC3, TMTC4, TMUB1, TMUB2, TMX2, TMX3, TMX4, TNFAIP1, TNFAIP3, TNFAIP8, TNFRSF10A, TNFRSF10B, TNFRSF10D, TNFRSF12A, TNFRSF18, TNFRSF19,
TNFRSF1A, TNFRSF21, TNFSF12, TNFSF13, TNFSF9, TNIK, TNIP1, TNIP2, TNKS, TNKS2, TNNC1, TNNC2, TNNI2, TNNI3K, TNPO1, TNPO2, TNPO3, TNRC18, TNRC6B, TNRC6C, TOB1, TOB2, TOGARAM1, TOGARAM2, TOLLIP,
TOMM20, TOMM20L, TOMM22, TOMM34, TOMM40, TOMM40L, TOMM5, TOMM6, TOMM7, TOMM70, TONSL, TOP1, TOP2A, TOP2B, TOP3A, TOP3B, TOPBP1, TOPORS, TOR1A, TOR1AIP1, TOR1AIP2, TOR1B, TOR2A, TOR4A, TOX3,
TOX4, TP53, TP53BP1, TP53BP2, TP53INP1, TP53INP2, TP53RK, TPCN2, TPD52L2, TPGS1, TPGS2, TPH2, TPM1, TPM2, TPM4, TPMT, TPP1, TPP2, TPPP, TPR, TPRA1, TPRG1L, TPRKB, TPRN, TPST1,
TPT1, TPX2, TRA2A, TRA2B, TRABD, TRABD2A, TRABD2B, TRADD, TRAF1, TRAF2, TRAF4, TRAF6, TRAF7, TRAFD1, TRAJ10, TRAJ11, TRAJ12, TRAJ13, TRAJ14, TRAJ40, TRAK1, TRAK2, TRAM1, TRAM2, TRAP1,
TRAPPC1, TRAPPC10, TRAPPC11, TRAPPC12, TRAPPC13, TRAPPC14, TRAPPC2, TRAPPC2B, TRAPPC3, TRAPPC4, TRAPPC5, TRAPPC6A, TRAPPC6B, TRAPPC8, TRAV13-2, TREH, TREML1, TREML2, TRERF1, TREX1, TREX2, TRIAP1, TRIB1, TRIB3, TRIM11,
TRIM14, TRIM15, TRIM24, TRIM25, TRIM26, TRIM27, TRIM28, TRIM29, TRIM31, TRIM33, TRIM35, TRIM37, TRIM38, TRIM39, TRIM4, TRIM40, TRIM41, TRIM44, TRIM46, TRIM47, TRIM52, TRIM56, TRIM63, TRIM65, TRIM66,
TRIM67, TRIM69, TRIM7, TRIM71, TRIM8, TRIO, TRIP10, TRIP13, TRIP4, TRIP6, TRIR, TRIT1, TRMO, TRMT1, TRMT10A, TRMT10B, TRMT10C, TRMT11, TRMT112, TRMT13, TRMT1L, TRMT2A, TRMT6, TRMT61A, TRMT61B,
TRNAU1AP, TRNP1, TRNT1, TRPC1, TRPC4AP, TRPM4, TRPM7, TRPT1, TRPV3, TRUB1, TRUB2, TSC2, TSC22D1, TSC22D2, TSC22D4, TSEN15, TSEN2, TSEN34, TSEN54, TSGA10, TSHZ1, TSHZ2, TSKU, TSLIG1, TSLIG2,
TSLIG3A, TSLIG3B, TSLIG3C, TSN, TSNARE1, TSNAX, TSNAX-DISC1, TSNAXIP1, TSPAN1, TSPAN10, TSPAN14, TSPAN3, TSPAN32, TSPAN4, TSPAN9, TSPO2, TSPYL1, TSPYL2, TSPYL4, TSR1, TSR2, TSR3, TSSC4, TSSK3, TSSK6,
TSTD2, TTBK2, TTC1, TTC12, TTC13, TTC14, TTC17, TTC19, TTC21A, TTC21B, TTC23, TTC27, TTC3, TTC31, TTC32, TTC33, TTC38, TTC39B, TTC4, TTC5, TTC6, TTC7A, TTC9C, TTF1, TTI1,
TTI2, TTL, TTLL1, TTLL11, TTLL12, TTLL13, TTLL4, TTLL6, TTLL7, TTLL9, TTPAL, TTR, TTYH3, TUBA1B, TUBA4A, TUBAL3, TUBB, TUBB2A, TUBB2B, TUBB4B, TUBD1, TUBE1, TUBG1, TUBG2, TUBGCP3,
TUBGCP5, TUBGCP6, TUFM, TUFT1, TULP2, TULP3, TULP4, TUSC2, TUT1, TUT4, TUT7, TWF1, TWF2, TWNK, TWSG1, TXLNA, TXLNG, TXN, TXNDC11, TXNDC12, TXNDC15, TXNDC16, TXNDC17, TXNDC5, TXNIP,
TXNL1, TXNL4A, TXNRD1, TXNRD2, TXNRD3, TYK2, TYMP, TYMS, TYSND1, TYW1B, TYW2, TYW3, TYW5, TZMP1, U2AF1L4, U2AF2, U2SURP, UACA, UAP1, UBA1, UBA2, UBA3, UBA5, UBA52, UBA6,
UBA7, UBAC1, UBAC2, UBALD1, UBALD2, UBAP1, UBAP2, UBB, UBC, UBD, UBE2A, UBE2B, UBE2D1, UBE2D3, UBE2D4, UBE2E2, UBE2E3, UBE2F, UBE2F-SCLY, UBE2G1, UBE2G2, UBE2H, UBE2I, UBE2J1, UBE2J2,
UBE2K, UBE2L6, UBE2M, UBE2N, UBE2O, UBE2Q1, UBE2Q2, UBE2R2, UBE2S, UBE2T, UBE2V1, UBE2V2, UBE2W, UBE2Z, UBE3A, UBE3B, UBE3C, UBE3D, UBE4A, UBE4B, UBFD1, UBIAD1, UBL3, UBL4A, UBL5,
UBL7, UBLCP1, UBP1, UBQLN1, UBQLN2, UBQLN4, UBR1, UBR2, UBR3, UBR4, UBR5, UBR7, UBTD1, UBTD2, UBTF, UBXN1, UBXN10, UBXN2A, UBXN2B, UBXN4, UBXN6, UBXN7, UCHL3, UCHL5, UCK1,
UCK2, UCKL1, UCN2, UCP2, UEVLD, UFD1, UFL1, UFM1, UFSP1, UFSP2, UGCG, UGDH, UGGT1, UGGT2, UGP2, UGT2A3, UGT2B10, UHRF2, UIMC1, ULBP1, ULBP3, ULK3, ULK4, UMAD1, UMPS,
UNC13A, UNC13B, UNC13D, UNC45A, UNC50, UNC5CL, UNC79, UNC80, UNC93A, UNG, UNK, UNKL, UPF2, UPF3A, UPP1, UPP2, UQCC1, UQCC2, UQCC4, UQCC5, UQCC6, UQCR10, UQCR11, UQCRB, UQCRC2,
UQCRH, UQCRQ, URB1, URB2, URGCP, URGCP-MRPS24, URM1, UROC1, UROD, UROS, USE1, USF1, USF2, USH1G, USHBP1, USO1, USP1, USP10, USP12, USP13, USP14, USP15, USP16, USP18, USP19,
USP2, USP21, USP22, USP24, USP25, USP27X, USP28, USP3, USP30, USP31, USP33, USP34, USP35, USP36, USP37, USP38, USP39, USP4, USP40, USP42, USP43, USP45, USP48, USP49, USP5,
USP53, USP54, USP6NL, USP8, USP9X, USP9Y, USPL1, UTP11, UTP14A, UTP15, UTP18, UTP20, UTP23, UTP25, UTP3, UTP6, UTRN, UTS2B, UVRAG, UVSSA, UXS1, UXT, VAC14, VAMP1, VAMP2,
VAMP3, VAMP4, VAMP5, VAMP8, VAPA, VAPB, VARS1, VARS2, VASN, VASP, VAV2, VAX2, VCAN, VCF2, VCPIP1, VCPKMT, VDAC1, VDAC2, VDAC3, VEGFA, VEGFB, VEZF1, VEZT, VGF, VIL1,
VILL, VIPAS39, VIRMA, VLDLR, VMA12, VMA22, VMAC, VMO1, VMP1, VNN1, VNN3P, VPS11, VPS13A, VPS13B, VPS13C, VPS13D, VPS16, VPS18, VPS25, VPS26B, VPS26C, VPS28, VPS29, VPS33A, VPS33B,
VPS35, VPS35L, VPS36, VPS37A, VPS37B, VPS37C, VPS37D, VPS39, VPS41, VPS45, VPS4A, VPS4B, VPS50, VPS52, VPS54, VPS72, VPS8, VPS9D1, VRK1, VRK2, VRK3, VRTN, VSIG10, VSNL1, VTA1,
VTI1A, VTI1B, VTN, VWA1, VWA5B2, VWA7, VWA8, VWC2L, VWCE, WAPL, WARS1, WARS2, WAS, WASF1, WASF2, WASF3, WASHC3, WASHC5, WASL, WBP1, WBP11, WBP1L, WBP2, WBP4, WDCP,
WDFY1, WDFY2, WDFY3, WDHD1, WDPCP, WDR1, WDR11, WDR12, WDR18, WDR19, WDR20, WDR24, WDR25, WDR27, WDR3, WDR31, WDR33, WDR35, WDR37, WDR38, WDR4, WDR43, WDR45, WDR45B, WDR46,
WDR47, WDR48, WDR5, WDR53, WDR54, WDR55, WDR5B, WDR62, WDR7, WDR73, WDR74, WDR75, WDR77, WDR81, WDR82, WDR87, WDR89, WDR90, WDR91, WDR93, WDSUB1, WDTC1, WEE1, WFDC3, WFS1,
WHAMM, WHRN, WIPF2, WIPI1, WIPI2, WNK1, WNK2, WNK4, WNT1, WNT10B, WNT11, WNT2B, WNT3, WNT9B, WRAP53, WRNIP1, WSB1, WSB2, WTAP, WTIP, WWC1, WWC2, WWC3, WWOX, WWP1,
WWP2, WWTR1, XAB2, XAF1, XBP1, XKR9, XPA, XPC, XPNPEP1, XPNPEP3, XPO1, XPO5, XPO6, XPO7, XPOT, XPR1, XRCC2, XRCC3, XRCC4, XRCC6, XRN1, XRN2, XRRA1, XTBD1, XXYLT1,
XYLB, XYLT2, YAE1, YAF2, YAP1, YARS1, YARS2, YBEY, YBX1, YBX2, YBX3, YDJC, YEATS2, YEATS4, YES1, YIF1A, YIF1B, YIPF1, YIPF2, YIPF3, YIPF4, YIPF5, YIPF7, YJU2, YJU2B,
YKT6, YLPM1, YME1L1, YOD1, YPEL1, YPEL2, YPEL4, YPEL5, YRDC, YTHDC1, YTHDC2, YTHDF1, YTHDF2, YTHDF3, YWHAB, YWHAE, YWHAG, YWHAH, YWHAQ, YWHAZ, YY1AP1, ZAP70, ZAR1L, ZBED1, ZBED11,
ZBED3, ZBED4, ZBED5, ZBED8L, ZBTB1, ZBTB10, ZBTB12, ZBTB14, ZBTB17, ZBTB18, ZBTB2, ZBTB20, ZBTB21, ZBTB22, ZBTB24, ZBTB25, ZBTB26, ZBTB3, ZBTB33, ZBTB34, ZBTB35, ZBTB37, ZBTB38, ZBTB4, ZBTB40,
ZBTB41, ZBTB42, ZBTB43, ZBTB44, ZBTB46, ZBTB48, ZBTB49, ZBTB5, ZBTB6, ZBTB7A, ZBTB7B, ZBTB8A, ZC2HC1A, ZC3H10, ZC3H11D, ZC3H12A, ZC3H12C, ZC3H12D, ZC3H13, ZC3H14, ZC3H15, ZC3H18, ZC3H3, ZC3H4, ZC3H6,
ZC3H7A, ZC3H7B, ZC3HAV1, ZC3HAV1L, ZC3HC1, ZC4H2, ZCCHC10, ZCCHC14, ZCCHC17, ZCCHC2, ZCCHC24, ZCCHC4, ZCCHC7, ZCCHC8, ZCCHC9, ZCRB1, ZCWPW1, ZCWPW2, ZDHHC12, ZDHHC14, ZDHHC16, ZDHHC18, ZDHHC2, ZDHHC21, ZDHHC23,
ZDHHC24, ZDHHC3, ZDHHC4, ZDHHC5, ZDHHC6, ZDHHC7, ZDHHC8, ZEB1, ZFAND1, ZFAND3, ZFAND4, ZFAND5, ZFAND6, ZFAT, ZFHX2, ZFP1, ZFP14, ZFP2, ZFP30, ZFP36, ZFP36L1, ZFP36L2, ZFP37, ZFP62, ZFP69,
ZFP69B, ZFP82, ZFP90, ZFP91, ZFP91-CNTF, ZFPL1, ZFPM1, ZFPM2, ZFR, ZFTRAF1, ZFYVE1, ZFYVE16, ZFYVE21, ZFYVE26, ZFYVE27, ZFYVE28, ZFYVE9, ZG16B, ZGPAT, ZGRF1, ZHX1-C8orf76, ZHX2, ZHX3, ZIC2, ZIM2,
ZKSCAN1, ZKSCAN2, ZKSCAN3, ZKSCAN4, ZKSCAN5, ZKSCAN8, ZMAT1, ZMAT5, ZMIZ1, ZMPSTE24, ZMYM2, ZMYM4, ZMYM5, ZMYM6, ZMYND11, ZMYND12, ZMYND15, ZMYND8, ZNF10, ZNF101, ZNF106, ZNF117, ZNF12, ZNF121, ZNF133,
ZNF134, ZNF136, ZNF138, ZNF14, ZNF142, ZNF146, ZNF148, ZNF16, ZNF160, ZNF165, ZNF169, ZNF17, ZNF174, ZNF18, ZNF180, ZNF181, ZNF182, ZNF184, ZNF189, ZNF19, ZNF2, ZNF202, ZNF205, ZNF207, ZNF212,
ZNF213, ZNF214, ZNF217, ZNF219, ZNF221, ZNF222, ZNF224, ZNF225, ZNF226, ZNF227, ZNF230, ZNF233, ZNF234, ZNF235, ZNF236, ZNF248, ZNF25, ZNF250, ZNF251, ZNF253, ZNF254, ZNF256, ZNF26, ZNF260, ZNF263,
ZNF264, ZNF266, ZNF268, ZNF276, ZNF277, ZNF280A, ZNF280C, ZNF280D, ZNF281, ZNF282, ZNF283, ZNF284, ZNF296, ZNF30, ZNF300, ZNF304, ZNF316, ZNF317, ZNF318, ZNF319, ZNF321P, ZNF322, ZNF324, ZNF324B, ZNF326,
ZNF329, ZNF331, ZNF335, ZNF337, ZNF33A, ZNF33B, ZNF34, ZNF345, ZNF346, ZNF350, ZNF354A, ZNF354B, ZNF362, ZNF367, ZNF382, ZNF383, ZNF384, ZNF394, ZNF397, ZNF398, ZNF407, ZNF408, ZNF41, ZNF410, ZNF414,
ZNF416, ZNF417, ZNF419, ZNF425, ZNF426, ZNF428, ZNF432, ZNF438, ZNF44, ZNF440, ZNF441, ZNF442, ZNF443, ZNF444, ZNF445, ZNF449, ZNF45, ZNF460, ZNF461, ZNF473, ZNF48, ZNF483, ZNF484, ZNF485, ZNF487,
ZNF488, ZNF490, ZNF491, ZNF496, ZNF497, ZNF500, ZNF501, ZNF503, ZNF507, ZNF510, ZNF511, ZNF511-PRAP1, ZNF512, ZNF514, ZNF516, ZNF517, ZNF518A, ZNF524, ZNF525, ZNF526, ZNF527, ZNF528, ZNF529, ZNF530, ZNF543,
ZNF547, ZNF548, ZNF549, ZNF550, ZNF551, ZNF552, ZNF554, ZNF555, ZNF556, ZNF558, ZNF561, ZNF562, ZNF563, ZNF564, ZNF566, ZNF567, ZNF569, ZNF57, ZNF570, ZNF571, ZNF572, ZNF576, ZNF579, ZNF580, ZNF581,
ZNF585A, ZNF585B, ZNF587B, ZNF589, ZNF592, ZNF593, ZNF594, ZNF597, ZNF598, ZNF599, ZNF600, ZNF605, ZNF607, ZNF608, ZNF609, ZNF610, ZNF613, ZNF615, ZNF616, ZNF619, ZNF620, ZNF621, ZNF622, ZNF623, ZNF624,
ZNF625, ZNF625-ZNF20, ZNF627, ZNF628, ZNF629, ZNF638, ZNF639, ZNF641, ZNF644, ZNF646, ZNF649, ZNF652, ZNF653, ZNF654, ZNF655, ZNF664, ZNF668, ZNF669, ZNF670, ZNF670-ZNF695, ZNF672, ZNF674, ZNF684, ZNF687, ZNF688,
ZNF69, ZNF691, ZNF692, ZNF697, ZNF699, ZNF7, ZNF70, ZNF700, ZNF703, ZNF707, ZNF708, ZNF709, ZNF710, ZNF721, ZNF74, ZNF740, ZNF746, ZNF747, ZNF749, ZNF75D, ZNF761, ZNF764, ZNF766, ZNF768, ZNF77,
ZNF770, ZNF771, ZNF772, ZNF773, ZNF775, ZNF776, ZNF778, ZNF780A, ZNF780B, ZNF781, ZNF782, ZNF783, ZNF784, ZNF786, ZNF787, ZNF789, ZNF79, ZNF790, ZNF791, ZNF792, ZNF799, ZNF8, ZNF805, ZNF808, ZNF81,
ZNF813, ZNF816, ZNF821, ZNF823, ZNF827, ZNF83, ZNF830, ZNF836, ZNF837, ZNF839, ZNF84, ZNF841, ZNF843, ZNF844, ZNF852, ZNF860, ZNF862, ZNF865, ZNF878, ZNF879, ZNF891, ZNFX1, ZNHIT1, ZNHIT2, ZNHIT3,
ZNHIT6, ZNRD2, ZNRF1, ZNRF2, ZNRF3, ZPR1, ZRANB2, ZRANB3, ZRSR2, ZSCAN12, ZSCAN16, ZSCAN2, ZSCAN20, ZSCAN21, ZSCAN22, ZSCAN25, ZSCAN29, ZSCAN30, ZSCAN31, ZSCAN32, ZSCAN5A, ZSWIM1, ZSWIM3, ZSWIM4, ZSWIM6,
ZSWIM7, ZSWIM8, ZSWIM9, ZUP1, ZW10, ZWILCH, ZXDC, ZYG11B, ZYX, ZZEF1, ZZZ3
